resolution of meiotic recombination intermediates
Homo sapiens, Harmonizome dataset GO Biological Process Annotations 2023

The cleavage and rejoining of intermediates, such as Holliday junctions, formed during meiotic recombination to produce two intact molecules in which genetic material has been exchanged. (Gene Ontology, GO_0000712)

Link: http://amigo.geneontology.org/amigo/term/GO_0000712
Set type: biological process
Association: gene-biological process associations from curated gene annotations
Measurement: association by literature curation

Genes (15):
ANKLE1 CENPS CENPX EME1 EME2 ERCC4 FANCM HFM1 MEIOB MUS81 RMI1 SHOC1 SLX4 TOP2A TOP2B
